InterPro Predicted Protein Domain Annotations
Organism: Homo sapiens
Source: Harmonizome
Protein domains predicted for gene products based on sequence similarity to known domain signatures

## Ribosomal protein S10 domain
Genes: MRPL48, MRPS10, RPS20

## Zinc finger C2HC domain-containing protein
Genes: ZC2HC1A, ZC2HC1B, ZNF474

## Adenylate kinase isoenzyme 6
Genes: AK6

## Ribosomal protein S3Ae, conserved site
Genes: RPS3A

## Transcription initiation factor Rrn7
Genes: TAF1B

## Acyl-CoA oxidase, C-terminal
Genes: ACOX1, ACOX2, ACOX3, ACOXL

## Transmembrane protein 132
Genes: TMEM132A, TMEM132B, TMEM132C, TMEM132D, TMEM132E

## Phosphorylase kinase alpha/beta subunit
Genes: PHKA1, PHKA2, PHKB

## Proteasome assembly chaperone 2
Genes: PSMG2

## FMN-binding split barrel
Genes: CREG1, CREG2, PNPO

## Telomeric repeat-binding factor 1
Genes: TERF1, TERF2

## Cytochrome P450, E-class, group I, CYP2E-like
Genes: CYP2E1

## Plus-3 domain, subgroup
Genes: RTF1

## Two pore calcium channel protein 1
Genes: TPCN1

## Ubiquinone biosynthesis hydroxylase, UbiH/UbiF/VisC/COQ6, conserved site
Genes: COQ6

## LIM domain-containing protein 1
Genes: LIMD1

## p53 tumour suppressor family
Genes: TP53, TP63, TP73

## Serine-pyruvate aminotransferase/2-aminoethylphosphonate-pyruvate transaminase
Genes: AGXT

## Actin-related protein 2/3 complex subunit 1
Genes: ARPC1A, ARPC1B

## Metal regulatory transcription factor 1
Genes: MTF1

## Matrix metalloproteinase-26
Genes: MMP26

## Transmembrane protein 150A
Genes: TMEM150A

## Actin-binding LIM protein 2
Genes: ABLIM2

## Double zinc ribbon
Genes: DZANK1

## Zinc finger, DNA-directed DNA polymerase, family B, alpha
Genes: POLA1

## Schlafen family member 12
Genes: SLFN12

## Na/K/Cl co-transporter
Genes: SLC12A1, SLC12A2

## Eyes absent homologue 2
Genes: EYA2

## GSKIP domain
Genes: ODAD2, CLUH, GSKIP

## Phosphoribosylformylglycinamidine cyclo-ligase
Genes: GART

